Disease: nephrosis
Species: Homo sapiens
Database: Rat Genome Database disease ontology annotations
Description: A proteinuria that is characterized by the leaking of blood protein into the urine, swelling or edema, and degenerative lesions without inflammation.
Identifier: DOID:2527
Synonyms: nephroses
Parent terms: is a proteinuria
Child terms with annotated genes: hypoparathyroidism-deafness-renal disease syndrome (1); Galloway-Mowat syndrome (12); lipoid nephrosis (7); nephrotic syndrome (150); Puromycin Aminonucleoside Nephrosis (14)
Evidence codes: EXP inferred from experiment; IAGP association of genotype and phenotype; IEP expression pattern; ISO sequence orthology; ISS sequence or structural similarity

Genes annotated directly (43):
- ACE (angiotensin I converting enzyme): ISO PMID:8303709 | treatment, ISO PMID:8665777
- AGT (angiotensinogen): EXP from CTD PMID:2046802
- ALB (albumin): EXP from CTD PMID:3301049
- ANGPT1 (angiopoietin 1): ISO PMID:16626513
- ANGPT2 (angiopoietin 2): ISO PMID:18929864; ISO PMID:18929866
- CAT (catalase): IEP PMID:20685819
- CCL1 (C-C motif chemokine ligand 1): ISO PMID:10867541
- CCL7 (C-C motif chemokine ligand 7): ISO PMID:10867541
- CD36 (CD36 molecule (CD36 blood group)): ISO PMID:19147991
- CD40LG (CD40 ligand): ISO PMID:19889873
- CD59 (CD59 molecule (CD59 blood group)): ISO PMID:15843577
- CFH (complement factor H): ISO PMID:22815489
- CX3CL1 (C-X3-C motif chemokine ligand 1): ISO PMID:19590241
- CX3CR1 (C-X3-C motif chemokine receptor 1): ISO PMID:19590241
- CYP11A1 (cytochrome P450 family 11 subfamily A member 1): ISO PMID:16574160
- CYP27B1 (cytochrome P450 family 27 subfamily B member 1): ISO PMID:1328752
- CYP3A43 (cytochrome P450 family 3 subfamily A member 43): ISO from CTD PMID:18725544
- CYP3A5 (cytochrome P450 family 3 subfamily A member 5): ISO from CTD PMID:18725544
- DDIT3 (DNA damage inducible transcript 3): EXP from CTD PMID:16400006; ISO PMID:16400006
- DES (desmin): EXP from CTD PMID:16418842
- EDN1 (endothelin 1): EXP from CTD PMID:7756592; ISO PMID:9175058
- EDNRB (endothelin receptor type B): EXP from CTD PMID:7756592
- F2 (coagulation factor II, thrombin): EXP from CTD PMID:18541230; ISO PMID:18541230
- GATA3 (GATA binding protein 3): IAGP PMID:10935639
- GPX1 (glutathione peroxidase 1): IEP PMID:22046528
- HAVCR1 (hepatitis A virus cellular receptor 1): ISO PMID:17213874
- HPSE (heparanase): EXP from CTD PMID:16899518
- ICAM1 (intercellular adhesion molecule 1): EXP from CTD PMID:12845231
- IL1B (interleukin 1 beta): ISO PMID:22582804
- ITGB2 (integrin subunit beta 2): EXP from CTD PMID:12845231
- LAMB2 (laminin subunit beta 2): ISS from MouseDO
- LRP2 (LDL receptor related protein 2): ISO PMID:10919857
- NES (nestin): EXP from CTD PMID:16418842; ISO PMID:17637254
- NPHS2 (NPHS2 stomatin family member, podocin): EXP from CTD PMID:15684566
- NPPA (natriuretic peptide A): ISO PMID:8289999
- NPPB (natriuretic peptide B): ISO PMID:8289999
- PDPN (podoplanin): ISO PMID:9327748
- PTPRU (protein tyrosine phosphatase receptor type U): ISO PMID:17457373
- REN (renin): EXP from CTD PMID:2046802
- SOD1 (superoxide dismutase 1): EXP from CTD PMID:2273594
- SREBF2 (sterol regulatory element binding transcription factor 2): ISO PMID:19147991
- STAR (steroidogenic acute regulatory protein): ISO PMID:16574160
- VIM (vimentin): EXP from CTD PMID:16418842; ISO PMID:16418842

Further genes annotated to more specific terms (159):
SCNN1A, NFKBIA, IGFALS, KCNJ1, LAGE3, TNFRSF11B, SMARCAL1, DAAM2, NUP107, FAT1, SYNPO, DDC, WDR73, IL17A, PPARGC1A, AGXT, APOL1, FOXD2, CFL1, COL4A5, ALMS1, MMP1, CUBN, CTSL, NPHS1,
DKC1, ECE1, LIPC, COL1A1, SERPINE1, HLA-DRB1, NR3C1, RUNX2, APOC3, NUP160, TBC1D8B, SCNN1G, TNS2, PTPRO, OSGEP, ARHGDIA, ALG1, SLC35F1, MAGI2, TGFB1, MXRA5, IL5, UMOD, INF2, MMP2,
APOA1, KANK2, SOAT2, NCK2, PTGS2, WT1, CFI, KIRREL1, PLA2G7, NUP133, A2M, PAK2, ITGB4, LMX1B, KANK4, ACAT1, LGALS1, ACTR2, TFPI, TF, GPC5, IL13, COL4A4, ITSN2, SMAD1,
NUP85, TNFRSF13B, ENG, SOAT1, ALOX5, EPO, NCK1, TPRKB, EDNRA, SGPL1, APOC2, BGLAP, FAS, TP53RK, CPB2, PLCE1, BMP7, PKD1, PPP2R5D, IL1RN, IL4, COQ2, GUCA2B, NOS1, SOD2,
PAX2, DGAT1, DICER1, MPV17, YRDC, GPX4, APOB, CCL11, EMP2, MYH9, VLDLR, ARHGAP24, SERPINC1, TRPC6, COQ8B, CNKSR2, GP1BA, COL4A2, XPO5, CDKN1A, ANXA5, NOS1AP, DHTKD1, ITSN1, APOE,
GON7, CRB2, HADHB, JAK2, COL4A1, WDR4, HSD11B2, MYO1E, PODXL, ANLN, ZNF592, FGF2, ITGA3, IL2, SCNN1B, BAIAP2, SPINK1, LAMA5, AVIL, CTTN, CD2, DGKE, GPAM, GPX3, XDH,
CLCN5, CTNS, PDSS2, NUP205, F3, STAT6, ACMSD, NUP93, TTC21B
